GO term: negative regulation of G protein-coupled receptor internalization
Species: Sus scrofa
Database: Gene Ontology annotations
Description: Any process that stops, prevents or reduces the frequency, rate or extent of G protein-coupled receptor internalization.
Identifier: GO:1904021
Synonyms: down regulation of G-protein coupled receptor internalization; down-regulation of G-protein coupled receptor internalization; downregulation of G-protein coupled receptor internalization; negative regulation of G-protein coupled receptor internalization
Parent terms: is a negative regulation of receptor internalization; is a regulation of G protein-coupled receptor internalization
Regulates: negatively regulates G protein-coupled receptor internalization
Aspect: biological process
Evidence codes: IEA electronic annotation

Genes annotated directly (1):
- UBQLN2 (ubiquilin 2): involved in, IEA
